Organism: Caenorhabditis elegans
Source: Alliance of Genome Resources curated wild-type expression

Genes expressed here (21):
- ceh-13 (Homeobox protein ceh-13): (Nematoda Life Stage, in situ reporter) PMID:11820809
- glp-1 (glp-1/Notch intracellular domain): (Nematoda Life Stage, immunohistochemistry) PMID:8168128
- hlh-25 (Helix-loop-helix protein 25): (Nematoda Life Stage, in situ reporter) PMID:15935776
- hlh-26 (Helix-loop-helix protein 26): (Nematoda Life Stage, in situ reporter) PMID:15935776
- hlh-27 (BHLH domain-containing protein): (Nematoda Life Stage, in situ reporter) PMID:15935776
- hlh-29 (BHLH domain-containing protein): (Nematoda Life Stage, in situ reporter) PMID:15935776
- inx-3 (Innexin-3): (Nematoda Life Stage, immunohistochemistry) PMID:12679112
- lit-1 (Serine/threonine kinase NLK): (Nematoda Life Stage, in situ reporter) PMID:15066285
- mes-3 (Polycomb protein mes-3): (Nematoda Life Stage, immunohistochemistry) PMID:11729149
- mom-2 (Protein mom-2): (14-cell embryo Ce, RNA in situ) PMID:28049659
- mrg-1 (Mortality factor related protein 1): (Nematoda Life Stage, immunohistochemistry) PMID:17215300
- nhr-2 (Nuclear hormone receptor family member nhr-2): (Nematoda Life Stage, immunohistochemistry) PMID:9133437
- plp-1 (Transcriptional activator plp-1): (Nematoda Life Stage, immunohistochemistry) PMID:19084000
- ref-1 (Regulator of fusion ref-1): (Nematoda Life Stage, in situ reporter) PMID:15935776
- scc-1 (Sister chromatid cohesion protein 1): (Nematoda Life Stage, immunohistochemistry) PMID:12808038
- sdz-33 (F-box associated domain-containing protein sdz-33): (Nematoda Life Stage, in situ reporter) PMID:15581881
- sdz-36 (SKN-1 Dependent Zygotic transcript): (Nematoda Life Stage, in situ reporter) PMID:15581881
- sdz-4 (F-box domain-containing protein): (Nematoda Life Stage, in situ reporter) PMID:15581881
- sun-1 (Sun domain-containing protein 1): (Nematoda Life Stage, immunohistochemistry) PMID:15100407
- ten-1 (EGF-like domain-containing protein;Teneurin-1;Tox-GHH domain-containing protein): (Nematoda Life Stage, in situ reporter) PMID:15936327
- wee-1.1 (Membrane-associated tyrosine- and threonine-specific cdc2-inhibitory kinase wee-1.1): (Nematoda Life Stage, in situ reporter) PMID:25181289; (Nematoda Life Stage, RNA in situ) PMID:10209262

Structure: ABplp
embryonic cell
Identifier: WBbt:0006279
Parent terms: is a embryonic cell
